# IGFBP1

Organism: Homo sapiens
Source: miEAA, miRTarBase mature

microRNAs (9):
hsa-miR-1277-5p, hsa-miR-29c-3p, hsa-miR-190a-3p, hsa-miR-124-3p, hsa-miR-542-3p, hsa-miR-625-3p, hsa-miR-5580-3p, hsa-miR-5011-5p, hsa-miR-410-3p
